glutathione specific gamma-glutamylcyclotransferase activity
Aspergillus nidulans FGSC A4, Gene Ontology annotations

Catalysis of the reaction: glutathione = 5-oxoproline + L-cysteinylglycine.

Identifier: GO:0061928
Parent terms: is a amidine-lyase activity
Aspect: molecular function
Evidence codes: IBA biological aspect of ancestor; IEA electronic annotation

Genes annotated directly (1):
- ANIA_02988 (gamma-glutamylcyclotransferase): enables, IBA; IEA
